Organism: Mus musculus
Source: miEAA, GO Annotations indirect mature

microRNAs (14):
mmu-miR-1942, mmu-miR-1946a, mmu-miR-1946b, mmu-miR-23a-3p, mmu-miR-23b-3p, mmu-miR-3082-5p, mmu-miR-329-3p, mmu-miR-338-5p, mmu-miR-362-3p, mmu-miR-466f-3p, mmu-miR-466h-3p, mmu-miR-466i-3p, mmu-miR-669f-3p, mmu-miR-871-5p

microRNA set: granulocyte chemotaxis (GO:0071621)
